Integrin alphaL-beta2 complex
Homo sapiens, Enrichr library Jensen COMPARTMENTS

Set type: proteins located in a subcellular compartment
Resource: http://compartments.jensenlab.org/

Genes (31):
- CYTH1 (cytohesin 1)
- ICAM3 (intercellular adhesion molecule 3)
- PTK2B (protein tyrosine kinase 2 beta)
- VCAM1 (vascular cell adhesion molecule 1)
- VAV1 (vav guanine nucleotide exchange factor 1)
- PSMB10 (proteasome 20S subunit beta 10)
- ITGAL (integrin subunit alpha L)
- ITGA4 (integrin subunit alpha 4)
- CXCR3 (C-X-C motif chemokine receptor 3)
- RASSF5 (Ras association domain family member 5)
- ITGB2 (integrin subunit beta 2)
- GOLPH3 (golgi phosphoprotein 3)
- SELL (selectin L)
- SELP (selectin P)
- OSGEP (O-sialoglycoprotein endopeptidase)
- CCR2 (C-C motif chemokine receptor 2)
- ICAM1 (intercellular adhesion molecule 1)
- CRK (CRK proto-oncogene, adaptor protein)
- SNRPA (small nuclear ribonucleoprotein polypeptide A)
- SKAP1 (src kinase associated phosphoprotein 1)
- MGAM (maltase-glucoamylase)
- SELE (selectin E)
- ARF1 (ARF GTPase 1)
- SELPLG (selectin P ligand)
- NEDD9 (neural precursor cell expressed, developmentally down-regulated 9)
- AGT (angiotensinogen)
- ICAM2 (intercellular adhesion molecule 2)
- MOG (myelin oligodendrocyte glycoprotein)
- GFM1 (G elongation factor mitochondrial 1)
- CD276 (CD276 molecule)
- COPS5 (COP9 signalosome subunit 5)
